# normal mitochondrial RNA level

Organism: Schizosaccharomyces pombe
Source: PomBase single-locus phenotype annotations

A cell phenotype observed in the vegetative growth phase of the life cycle in which the amount of RNA measured in the mitochondria is normal (i.e. indistinguishable from wild type). Total RNA or a specific RNA may be measured.

Genes whose perturbation gives this phenotype (7):
- cbp6 (respiratory chain complex assembly protein Cbp6): cbp6delta (deletion, transcript expression level) PMID:22349564
- mpa1 (protein Mpa1): mpa1delta (deletion, Western blot assay) PMID:28334955
- mrh5 (RNA helicase): mrh5delta (deletion, quantitative PCR) PMID:38499152
- mss116 (ATP-dependent RNA helicase Mss116): mss116delta (deletion, transcript expression level) PMID:38604460
- mss51 (splicing suppressor Mss51): mss51delta (deletion, transcript expression level) PMID:22349564
- rpm1 (3' ssRNA-specific 3'-to-5' exonuclease): rpm1+ (wild_type, Overexpression, transcript expression level) PMID:18304578
- rpm2 (ATP-dependent RNA helicase Rpm2): rpm2+ (wild_type, Overexpression, transcript expression level) PMID:18304578

Further genes annotated to more specific terms (1):
ppr10

Identifier: FYPO:0004960
Synonyms: normal mitochondrial RNA level during vegetative growth; normal mitochondrial transcript level
Parent terms: is a normal RNA level during vegetative growth; is a normal level of substance in mitochondrion
Child terms with annotated genes: normal mature mitochondrial tRNA level (1)
